KEGG_MEDICUS_REFERENCE_SEROTONIN_HTR2_GNAQ_11_SIGNALING_PATHWAY
Homo sapiens, MSigDB 2026.2.Hs, KEGG MEDICUS pathways

Pathway Definition from KEGG: Serotonin -> HTR2 -> (GNAQ,GNA11) -> (PLCB,PLA2G4). Serotonin-HTR2-GNAQ/11 signaling pathway. Pathway ID: N01900. Pathway type: Reference. Pathway class: nt06544 Neuroactive ligand signaling.

Exact source: N01900

Members (15):
- GNA11 (G protein subunit alpha 11)
- GNAQ (G protein subunit alpha q)
- HTR2A (5-hydroxytryptamine receptor 2A)
- HTR2B (5-hydroxytryptamine receptor 2B)
- HTR2C (5-hydroxytryptamine receptor 2C)
- PLA2G4A (phospholipase A2 group IVA)
- PLA2G4B (phospholipase A2 group IVB)
- PLA2G4C (phospholipase A2 group IVC)
- PLA2G4D (phospholipase A2 group IVD)
- PLA2G4E (phospholipase A2 group IVE)
- PLA2G4F (phospholipase A2 group IVF)
- PLCB1 (phospholipase C beta 1)
- PLCB2 (phospholipase C beta 2)
- PLCB3 (phospholipase C beta 3)
- PLCB4 (phospholipase C beta 4)
